Organism: Homo sapiens
Source: ChEA3 tissue library, all tissues
Content: genes co-expressed with the factor in samples of this tissue

Co-expressed genes (300):
KHDC1L HDGFL1 FOXR1 ANXA8 RP11-88I21.1 DPRX GJB5 RP11-265D19.6 CDH3 SFN GIP KHDC3L ARGFX BIK GJB3 ANXA8L1 ACTL8 FAM151A PRAMEF19 PRAMEF18 ZNF280A DUXA DPPA3 KRT5 PABPN1L
TRIM60 TUBBP5 PRAMEF20 AURKC LAD1 NLRP4 NLRP13 FGFBP1 HSF2BP OOEP NLRP9 H1-8 IRF6 RHOD TUBB7P DMRTB1 ZP4 KLK5 DPPA3P2 TUBB8P7 TENT5B KHDC1P1 GPR87 CTSV KRT17
KPNA7 ACCSL ZAR1L NLRP2 MKRN6P PLEK2 HIPK4 EZHIP TUBB8P4 ADGRF4 SERPINB5 PRAMEF27 GDF9 FIGLA DPPA5 KRT6A ESRP1 PDCL3 PSORS1C2 PTHLH BOD1 NLRP11 CFAP58 ZNF723 ALOXE3
TRIM61 GPHA2 TEAD4 SH2D4A DNMT1 BRDT TPRX1 DCUN1D5 DSG3 SDC1 C11orf40 GJB2 H1-1 TUBB8 AP1M2 EBLN1 TECTA PCP4L1 ZAR1 OIP5 NECTIN1 TUBB8B RP11-554D14.4 ASS1P11 S100A14
BOP1 CRYBG2 ALPG KRT14 NLRP5 COL17A1 TP63 UPP1 FRAT2 ZNF534 ZSCAN5B NAA11 ZNF840P CENPA TRIM77 TRIM29 CDK7 PRAMEF17 KLK6 KLRG2 KRT18P26 TPRXL BCL2L10 GEMIN5 ABHD17AP1
GTF2A1L ZP2 TNS4 CTB-25J19.1 TAS1R1 PERP LAMB3 OR8G5 TUBB8P9 FOXI3 BAIAP2L1 PRAMEF6 SLC6A5 GPR39 PKP1 CCNE1 MTHFD1L CRB3 AURKA TUBB8P10 TEX19 BNC1 LAMC2 CLMB ZNF679
GJB4 HNRNPA1P8 WEE2 CBLC SERINC2 PLD2 SOHLH2 ATP6V1E2 MICAL2 PADI6 SLC3A2 IL20RB CCNB3 TAFA3 AC112229.1 DPPA2 PLGRKT FAM162B LIMA1 GRHL3 JUP RAB25 FAM228A PPRC1 ADRM1
RTCB ERO1A TINAGL1 PREB NCAPH2 A4GALT TENT4A TUBGCP3 RBM46 MYBL2 KRT6B KLK8 ACY3 SUPT20HL2 TCL1A TLE6 TACSTD2 TUBB8P6 TRIM53BP TMEM92 PARL CCNB1 PRAMEF15 ASIC4 ZNF707
KLF17 SMIM2 HES2 EIF4E1B FAM220A NCAPD2P1 FAT2 PKP3 KRT8P45 ZNF735 KRT17P1 FERMT1 KRT18 KRT16 HENMT1 CH507-9B2.2 RBPMS2 BCL7B DLX4 PROSER1 KRT7 ZNF416 DUSP7 NRBF2 CLCA2
DUSP14 PCNA RP3-454G6.2 UBE2C AC226119.4 GPRC5A PKD1L3 HAS3 LAMA3 SPDYC ZP1 F11R ZSWIM3 PRSS22 REC114 DLK2 RHEBL1 ZNF581 ZP3 DSC3 HYLS1 ARSI EFNA4 ARTN PNLIPRP3
SPMIP9 KRT18P68 EOLA2 SLC38A8 ZNF728 ABCC6P1 TMEM40 SH2D5 TNFRSF12A CPA4 S100A10 SLU7 RP11-723O4.6 PAIP1 BAK1 IL17B ADAD1 PRAMEF22 DNMT3L LARGE2 KRT18P38 FGF4 SAXO1 MTO1 HNRNPCL3
VGLL1 CDC20 RP1-253B10.1 S100A16 KRT16P3 SPATA7 CNBD1 PRAMEF9 ANXA3 KRT18P16 TGM1 GABRA5 KRT18P3 AVPI1 POP7 RP11-109P14.8 ZSCAN4 CCNA1 BAIAP2 KRT75 IVL F3 NTF4 MSRA BMP15

Transcription factor: SOX15 (SRY-box transcription factor 15)
